Organism: Homo sapiens
Source: Enrichr library Enrichr Users Contributed Lists 2020
Set type: gene lists contributed by users
Resource: https://maayanlab.cloud/Enrichr

Genes (1342):
STOX1, TFPI, VPS37B, MPPED2, CELA1, STMN2, ICA1L, DPP4, TOMM40, EFNA4, FGFR2, PHACTR3, ARID1A, PHYH, IFT20, DPCD, DYSF, GNG11, MMP16, PLCD3, ZP3, KANK1, IFITM2, FXYD2, SEC22C,
RPL10A, RCC1, MATN2, ZNF729, KCNQ5, GABRG2, ERAS, TMEM205, FARP2, CDKL3, SLC4A4, ZDHHC1, PSMB8, SGSH, ARAP3, AXL, GLIPR1, CAMLG, NSA2, DNAJC12, SLC6A9, ARFGAP2, MBNL3, WDR54, LRRC3,
RSPH1, MTRNR2L11, TRIM49D2, RTN4RL2, KIF9, PCDHB16, COX7C, LYZL4, ABI1, CD8B2, CGB1, AMZ2, CHID1, RNF186, SLC22A8, EPN3, PTGDS, SNURF, LY96, NOTCH4, CSH2, SLC2A5, HMGN1, LRRC30, GCOM1,
ADRA2A, TCOF1, FSTL3, PPIL6, PIGF, GP1BA, DACH1, HPR, GTF2H4, RIMBP3B, RIMBP3, TSPAN8, ACCS, MYCBP2, CNOT12, MARS2, MAGED1, CYP4X1, SCN1B, DRD4, PCDHB5, CLMP, CDH23, ACE, RNPS1,
DAZ3, CST7, EMCN, ATRAID, SMAD1, TRIM51, TTYH3, MT2A, BMP4, IMPDH2, PCOLCE, PTRHD1, PCSK5, LPAR6, KLK1, CES1P1, NDUFA3, BCL7C, KRT8, PGD, CCDC74A, ARHGEF3, RSL1D1, CTSK, CHCHD5,
MPP2, ABCB11, CPA3, TRIM49D1, MFAP2, CGB2, LPAR5, FKBP11, CAV1, CCDC160, NF2, KIFC2, SCO2, ENTPD7, ANAPC16, CYP21A1P, TSLIG3B, ALPI, SLC51B, NR0B2, SEC61A1, PIH1D1, HOXC10, IGBP1C, CYP19A1,
SLA2, TMEM14DP, FAM162B, RTL1, PLEKHG4, MGP, PRMT8, MMAB, TMEM60, CSH1, CGB8, CEP290, TMEM175, CAPN10, VASN, C1QL2, ARRB2, EDF1, NDUFV3, RPS16, NECAB3, TOMT, IFI27L1, ACSL6, FASLG,
PSMG4, GIT2, TTLL10, HS6ST2, MEF2D, POMGNT1, ARRB1, RPL14, TMEM219, GSTO1, NENF, RNPEPL1, CCDC136, BBIP1, THAP1, ALPP, POLM, PPIP5K1, NR1I3, TGIF2, PCBD1, RBMS3, TPSAB1, FMNL3, OSGEPL1,
CD52, UBASH3A, EPS15L1, TAF4, APH1B, PILRB, LAMA4, PABPC1L, MIA, ACHE, NIP7, LILRB5, GABRA6, LIF, VWA5B2, VSIG2, TUBA1A, FXN, IL17RE, SNCA, MRPL20, SPAG8, LCE1C, ZGPAT, TAPBP,
KRTAP19-1, TRIM49C, ABTB1, DYNLRB2, ARHGAP25, CLEC18A, NDUFA2, TMEM18, PROM1, DIO3, ZNF496, CD3E, TMEM98, MMRN1, XCL1, VPS28, HNMT, SORBS2, WFS1, FEZ1, SLC34A1, LY6G6F, TGFB2, GH2, RPL36AL,
MATK, CDK12, NCAM1, KCNS2, ARL6IP4, SPINK4, RWDD1, TMEM14B, SNX30, SMIM1, PPP1R7, ACBD5, REG1A, NODAL, SLC6A13, DPH5, IGFBP6, RPS17, PODXL, HBZ, GRAMD1A, TRIM49B, TMEM95, AKAP3, COPS4,
BDH2, PDE9A, SERPINE1, BET1L, NPW, LCE1B, FBXW4, GSTM3, LRTOMT, SIGLEC14, GLRB, KRTAP5-10, REG3G, RAET1E, MITF, RBM3, HTR4, ZDHHC14, RNF4, GLYATL3, MED28, SRGAP2, LUM, C2CD4D, SLPI,
ESD, GSX2, MBP, LILRB1, LYNX1, GLI3, ABL2, WNT2B, IL17RC, WNT4, FZD2, OR10P1, SLC5A9, DDTL, ARHGAP6, CCL1, CLEC18B, CPQ, EMX1, CCL19, SNX17, TCEA3, RAB34, ADAM15, CA12,
NBEAL2, SLC6A20, TPD52L2, IMMP1L, RNF223, CPED1, TMPRSS2, TMEM115, ZFAND4, OST4, TNNT3, NACA, RPS27L, KLHL17, SCN4B, ATG13, ABCC3, PNKD, ARHGAP15, ZNF99, MYO18B, PTK2B, CEP120, HNRNPA1L3, ZNF398,
CENPV, MRPS21, LRP10, ZNHIT3, EPCAM, HIGD2B, IKBKE, PRRX2, ITIH3, MAP2K6, TRIM43B, SIGLEC10, EID2B, MAB21L2, INHBE, PDLIM7, SCN3B, FIP1L1, MRPS18B, COL14A1, DMRTC2, ARF3, CGB7, CCR9, ARL2BP,
TMCO4, GNRHR, CYTL1, TCEAL3, DNAJC4, ADSL, TESC, FLRT1, FAM43B, FBXL6, NT5DC2, SNTN, PIEZO2, PLN, MAP2K7, MBL2, ACSM3, S100A13, YTHDF1, AMY1B, PAMR1, SSC5D, LRRC10B, TATDN1, NQO2,
ZNF208, TMEM86B, CISH, CHKB, IL1R2, APOD, NUMBL, FRZB, CCDC83, CDK5R2, DRC2, TCTN1, AGR3, P2RY14, SLC35A2, EGF, STOML1, BIN1, PHEX, SYN3, SLC8A2, MORN4, RBMS1, PCDH11Y, RAET1L,
S100A4, ARMC3, NAP1L1, PLXNB3, MMP7, F2RL3, RNASEH2B, SCRT2, ACLY, AGBL2, CHIA, TCF21, OR10G2, PIGP, RARRES2, RPL12, CTSE, RASA4B, ART1, CIRBP, TCEAL8, DVL2, UQCRC2, SCN11A, CLDN6,
ARL9, RANGRF, PRR15, EIF4G1, SLC4A3, TPSB2, CRISP1, ERC1, EDNRB, DEFB124, ZNF91, LSR, IL12B, MSL2, CEACAM21, FBXO46, MT1X, MRPL21, LRRC34, LYNX1-SLURP2, WBP11, ALG14, MAP7D2, LAMC2, FABP6,
CCL15, UBQLN3, TMEM158, WFDC1, FAM193B, LRRIQ1, ZFR2, SMAD5, ZNF385B, ARMCX5-GPRASP2, DUSP28, CLEC18C, RAB3IL1, C8B, TNFSF12, CACNB2, PPARGC1B, FIZ1, ISCU, GIPR, SENP7, CCDC120, BAIAP2L2, NSUN7, TFE3,
LGALS2, CRB3, RGS22, CASP1, TSHZ3, SERINC4, TCEAL5, RGMA, JAZF1, BOD1, PTPRC, GPR137, ZDHHC18, DAZL, TYSND1, EFNA2, PHLDA2, SLC6A15, SGIP1, DMRTC1, DMXL2, IGSF8, ARL3, PDLIM5, IGFBP7,
NRXN2, SIRPG, HRCT1, IFT27, ZNF365, HPGDS, ZPLD1, USP10, CENPK, RNH1, NUDT4, PSTPIP1, RB1, LENG8, ACOT11, FAM174B, SPNS3, DCN, KDM2B, RPL13, SBF1, POU2F2, TMED4, FGF2, E2F5,
ITM2A, ECI2, LIAS, TOMM7, ITSN2, PRSS56, COL8A1, MAGEH1, ZNF107, EFHB, TERT, RPS28, IL6, NCKIPSD, LRRC46, KCNMB3, ATP1B2, ZDHHC3, DAZ1, MOCS2, UQCR10, TMEM202, NDUFAF3, TTLL3, TLR3,
CBX2, PIGZ, TWIST2, SLC7A4, AGR2, DYRK1A, CPLX2, GPC4, OMP, REG1B, CEP63, SH2D3C, EPN2, RGR, RAD51C, ZNF880, SPAG16, HGF, GMFG, MTRNR2L2, SMPD1, ADORA3, GATA3, STARD3NL, ADAT3,
SLFNL1, CDHR1, TACR1, GLTPD2, HSD17B11, B3GNT9, FAM110B, OR2T6, DGUOK, ANKS1B, AMY1A, EFCAB12, CALML4, PTPRO, GLT8D1, SNRPN, PAX2, NR4A3, ISM2, SIGLEC11, MAL, TMEM8B, WFDC2, EDARADD, YBEY,
AURKB, POU5F1, HIGD2A, LARP4, SAA1, SLC25A39, HFE, DDT, SYNPO2, UBOX5, HHEX, LHB, IL18BP, CRIP1, CES1, EFHD1, CRTAC1, CMTM5, SLCO1B1, COX20, PLEKHA4, SPATA24, ARMCX2, SPTB, INPP5K,
CASR, ZKSCAN1, ECE2, IFITM1, AMY2A, SIGLEC16, NUCLEOLIN, RPS9, HNRNPA1, OSCAR, CDO1, NPHP4, SIM2, RASA4, CLASP2, CD8B, CTSF, GYPC, SLC44A4, GPRASP2, FGF11, EPHA5, SHD, KLK12, ZNF524,
SSR2, ELOVL5, PLA2G15, CTRB1, AQP11, TMEM91, DYNC2LI1, ZNF32, CA6, TMEM14C, KCNB1, PABPC4L, RPS23, SRGAP1, HOXD11, CCNJ, CCDC85B, PTK7, ZDHHC13, DPPA2, LYRM4, PLA2G10, MCL1, POLR1E, ZNF250,
CPSF6, RPS29, RGL2, CLEC16A, SFRP4, SLITRK5, PAN2, PPP1R15A, TMEM216, NGLY1, TMEM14EP, SPATA21, TRIM64, ARMCX1, LENEP, CCL23, CCL26, GPR88, SYF2, GLT8D2, HDAC9, ADH1A, OR5C1, CTRB2, TKTL1,
CD200, TIMM9, TAB1, MAPK15, BCL2L14, ENPP7, SAA2, CARD9, RNF208, BCHE, NTN4, EEF1B2, AMY1C, POLR3C, KCNS1, EEF2KMT, SLC38A3, TMEM235, TOMM5, SEBOX, MYOG, SIX5, BOD1L2, GDF5, SCGB2A1,
MXRA7, LTBP3, ARTN, ADH1B, PROK1, TMEM220, SCNN1B, RAMP1, PARK7, DEFB118, SPIB, GNAI1, LILRA6, SAT2, FAM53C, SLC26A9, FAIM, CACNB1, RASGRP1, OR8B12, PIGQ, CHST14, PRRT1, MAPK10, COL4A6,
NUDT2, RSPH4A, HTATIP2, LRRC17, ENDOU, VSIG4, SCGB2A2, LILRA4, PGA4, ENDOV, RPS15A, MCHR1, ZSWIM7, ITGB5, SPATA17, AP1B1, STK10, PAX8, MYL6B, BMP10, KLRB1, EDA, XBP1, CDHR5, CLEC1B,
RPLP2, RBP7, POLR2L, PORCN, WDR91, RRP12, CYSTM1, MUSTN1, PPIL3, TRIM43, FOXD2, PARVA, BAP1, PGA5, EXOSC1, SYDE1, PLSCR3, CFAP144, TMEM141, KCNG4, GPR20, GH1, MIB2, PIH1D2, TSPEAR,
GSTT2B, CXCR2, ACOT13, CDC26, EIF3L, TNFSF12-TNFSF13, C1QL1, MORN5, SMAD6, CC2D1B, TMEM42, DEFB123, RPL31, SCGB3A1, FKBP7, PKD1L2, TEX28, SEMA6C, RPLP0P6, GDPD2, OMD, NR0B1, MICA, PSEN2, CATSPERD,
MYADM, MTRNR2L1, ZNF239, BACE1, PTGER2, FAM86B2, TBC1D19, SNRPE, ZCRB1, FANCE, CRYM, ERVFRD-1, SH2B1, HP, SIGLEC6, CD33, TRPV2, MRPL41, ZDHHC4, CTSD, PLEC, IFI27L2, POLR3GL, LGALS1, MRPS18C,
MBNL1, NUDT16, HIGD1B, RASSF10, RTN4RL1, PIWIL1, KLF9, TRIM51G, KAZN, ZNF703, DNAJB5, LIPG, CELF3, MTRNR2L10, TMEM116, SPEF2, ADH1C, IDH3G, HNRNPL, MPZ, TIMP1, NUCB2, UFC1, DAZ2, CCNA1,
SGCE, FOXL2, ST3GAL5, CALCR, CFAP144P1, KRTAP5-2, CYB561D1, CIRSR, WWTR1, CASS4, SPSB4, NPM1, TPM2, GPR161, MTRNR2L5, KAT8, MAGEL2, LDHB, SURF1, FBLN1, SMARCA4, IGSF9, SLC1A4, RASGRP2, CAMK2G,
DIXDC1, POLR2F, TTYH2, ALG13, ALKBH7, ITPRIPL2, STARD3, GPRASP1, PHC1, MYZAP, RABL2B, COA5, FOXN1, PHC2, DENND2A, KRTAP5-7, TLE3, VWA7, IFT38, VEPH1, PAM, MICB, HOXC5, ARHGAP23, PRSS23,
DTNB, MTIF3, MSX2, IL19, MTRNR2L7, MAGEE2, TRIM77, ZNF319, SEC61B, MSRB2, FOXS1, LDOC1, NDUFS4, PARS2, APC2, NRP1, COX7A1, MINK1, NSMCE1, CGB5, SARDH, TRAPPC2, ERBB3, TPP2, RPAIN,
MTRNR2L3, IL2RB, CCNB1IP1, SERPINA10, MED8, CDC14A, BHLHA9, PACRG, SRPX, SLC12A4, TMSB4X, NCOR2, MRPL33, CACNA1C, ATP6V1B1, POLR2M, LILRA3, NDUFC1, RPL36A, BGN, AMPD3, STRADA, GZMK, FAM86B1, TMEM126B,
LTB4R2, HYI, NDOR1, SYT13, OLAH, LYRM1, NPAT, CHRFAM7A, LIME1, PRKAR1B, LILRB2, ADPRM, CBLL1, CUL4B, MTRNR2L13, TPST1, TMED6, SOX9, RPRM, UNC93A, SCAMP3, GSTM4, LXN, SLIT3, MICALL1,
SV2C, AP3D1, CSHL1, DPYSL3, NIT1, PITPNM2, CGB3, LRRC14, SLC16A5, PTN, NGFR, PARD6A, TSPAN1, RABL2A, SYNGR1, LILRA2, HNRNPA1L2, RNF185, ABLIM1, DCX, SHF, GPS1, RUNX2, MLST8, ADAM29,
SYK, IGFALS, ITM2C, SLCO1B7, ACYP2, TYW3, LCE1E, PFDN5, TFF3, RPL22, GTF2A1, AMY2B, MDP1, NFASC, ABHD14A, PAQR4, DAZ4, ASPHD1, NR2E3, SEMA3F, SLC7A2, ACBD3, ACOXL, HMG20A, GSTT2,
CES3, ARL2, GCAT, TRIM49, COX6C, CCL27, SPA17, FGFRL1, LSM6, PGA3, ARMC5, GPR135, SERP2, CRIP2, CMTM8, SAMD10, BSCL2, DNA2, ADRA1D, EFS, CELF1, POLR2I, CTNND1, GABRA5, MSH5,
PPP1R14A, CLDN19, ATL1, MYLIP, OSGIN1, MON1A, BPIFB1, OR5K3, VKORC1, LSAMP, TEX15, SMPD4, PKIG, ALDH1A1, SUOX, SPINK2, FKBP2, LRRN4CL, TBX10, SLC22A6, BBC3, HS3ST3A1, GLYAT, POU2AF1, CCDC142,
LRP11, PLA1A, EMP3, TMPRSS3, FDXR, HSPA12B, BAALC, CHRNA7, JAGN1, VAMP1, SNX21, RIMBP3C, SLCO1B3, MFSD6L, INPP5D, SMPDL3B, INSRR, LCP2, RASL11A, GTF2H5, SGSM3, FXYD1, CCDC159, TTC39B, CACNA1I,
ISX, JAM2, TMEM150C, RHOB, TIE1, CD248, ATF7, EIF4B, RGS20, MFAP4, TMEM130, TAAR8, RTEL1, CLDND2, GOLGA2, PCYT2, OXNAD1, CCBE1, CKB, EWSR1, GSPT2, SNAI1, SLC22A1, REG3A, GRM2,
APCDD1, COX14, DLK2, ZMIZ2, MRPL17, LRFN5, FXYD5, SPECC1, RAET1G, TACC2, ABCC12, TMEM125, PGAP3, SIGLEC5, CMTM7, RBPMS, KANSL2, WNK2, GPX8, COMMD6, RIC8A, LILRA1, IL5RA, ZNF790, DPM3,
AHNAK2, TPM1, EBF3, MORN2, ZFP2, BCAT1, TOP3B, LST1, SPPL2B, EDAR, ALDOB, ADAMTSL2, TRIM64C, CBLL2, TMC8, IGF1, IMMP2L, ENPP2, TMEM167A, ALPG, RPL9, STX16, SMARCC2, SPAG7, KIT,
PTPRE, MPP4, TRAM1L1, TNFSF4, CTNNAL1, NSMAF, RPL34, MRGPRG, CD48, IFI27, PLEKHO2, HNF4A, IGBP1, VIM, TMBIM4, SCARA3, P2RX1, NEO1, RPL17, MTRNR2L4, SLC25A26, TCTN3, OSR2, POU5F1B, KRT73,
PIGO, CYBRD1, ARMC12, GDF11, E2F8, EPS8L3, TNNC1, TMEM204, MRPS12, MRPL49, TRIM35, CHPT1, VSTM5, ZNF474, SIVA1, FABP1, CCDC8, KCNMB4, HSF4, XCL2, TRIM64B, AKAP14, CGRRF1, ST6GAL2, IL11RA,
YARS2, BTF3, MRPL43, SDCBP2, BCAN, COPZ2, CCDC70, RGL3, DMRTC1B, STRA6, CLDN3, MGST3, HM13, BOLA1, LRRC15, HCST, NDN, ZFAND2A, TOMM6, PLXNA4, RPS20, NFU1, GKN1, DTWD1, DNAJC18,
SERPINF1, TSPAN15, FARP1, RASGRP4, KCNT1, IFITM3, NDE1, CYP21A2, CACNA1G, CALN1, RPL21, CCDC3, RUNDC3A, MPEG1, PLLP, RSPO3, CNRIP1, SIRPB1, FOXA3, OSCP1, CACNA1A, RPLP0, PHPT1, PHF8, GLI1,
DTX2, GPR15, RAB33B, CPNE2, ZNF511, RPL23A, PTCH2, OR51E1, CXCL14, LYL1, LCE1F, PCDH11X, MRPS33, PAOX, HSCB, ACTC1, CCDC74B

Gene list: cervical cancer
